# prostaglandin receptor activity

Organism: Sus scrofa
Source: Gene Ontology annotations
Aspect: molecular function
Evidence codes: IEA electronic annotation

Combining with a prostaglandin (PG) to initiate a change in cell activity.

Genes annotated directly (3):
- PTGER3 (prostaglandin E receptor 3): enables, IEA
- PTGER4 (prostaglandin E receptor 4): enables, IEA
- PTGFR (prostaglandin F receptor): enables, IEA

Further genes annotated to more specific terms (5):
PTGIR, PTGER1, PTGDR, PTGER2, PTGDR2

Identifier: GO:0004955
Parent terms: is a prostanoid receptor activity
Child terms with annotated genes: prostaglandin J receptor activity (1); prostaglandin D receptor activity (2); prostaglandin E receptor activity (4); prostaglandin F receptor activity (2); prostacyclin receptor activity (1)
